Organism: Homo sapiens
Source: miEAA, GO Annotations indirect mature

microRNAs (3):
hsa-miR-124-3p hsa-miR-335-5p hsa-miR-615-3p

microRNA set: negative regulation of programmed necrotic cell death (GO:0062099)
